4-nitrophenol metabolic process
Rattus norvegicus, Gene Ontology annotations

The chemical reactions and pathways involving 4-nitrophenol, a nitroaromatic compound which is used in the production of dyes, leather treatment agents, fungicides and as an intermediate in the production of the insecticide parathion.

Identifier: GO:0018960
Synonyms: 4-nitrophenol metabolism; p-nitrophenol metabolic process; p-nitrophenol metabolism
Parent terms: is a phenol-containing compound metabolic process
Aspect: biological process
Evidence codes: IDA direct assay; ISO sequence orthology

Genes annotated directly (2):
- Cyp2e1 (cytochrome P450, family 2, subfamily e, polypeptide 1): involved in, ISO
- Sult1a1 (sulfotransferase family 1A member 1): involved in, IDA PMID:11181495
